microRNA set: NONHSAG041474
Species: Homo sapiens
Database: miEAA, NPInter mature

microRNAs (4):
- hsa-miR-342-3p
- hsa-miR-377-3p
- hsa-miR-425-5p
- hsa-miR-542-3p
